hsa-miR-17-3p
Homo sapiens, Harmonizome dataset MiRTarBase microRNA Targets

Link: http://mirtarbase.mbc.nctu.edu.tw/php/detail.php?mirtid=MIRT004020
Set type: microRNA
Association: target gene-microRNA associations from low-throughput or high-throughput microRNA targeting studies
Measurement: association by data aggregation

Genes (58):
ABCB7 ARID4B ATAD2 BRPF1 CCNG1 DIAPH2 DVL3 ELOVL2 FAT2 FSCN1 GALNT7 GAPDH GOT2 GPX2 GRPR H2AZ2 HBP1 HEXIM1 HIRA HOXB2 HOXD3 ICAM1 IMPDH2 KPNA2 MDC1
MRPL53 MTHFD1 NACA NDUFV3 OPTN P2RX6 PDCD11 POLR2A PPIA PRKCA PRMT2 PTBP1 QSOX2 RBM5 RPL36A RPS16 SELE SMG1 SNAPC4 SOD2 SRCAP STIM1 TIMMDC1 TRABD TUBB4B
TXNRD2 UBA1 UNK VIM WDR59 XPO1 ZNF423 ZNF710
